GO term: rRNA methylation
Species: Sus scrofa
Database: Gene Ontology annotations
Description: The posttranscriptional addition of methyl groups to specific residues in an rRNA molecule.
Identifier: GO:0031167
Parent terms: is a rRNA modification; is a RNA methylation
Child terms with annotated genes: rRNA 2'-O-methylation (1); rRNA base methylation (8)
Aspect: biological process
Evidence codes: IBA biological aspect of ancestor; IEA electronic annotation

Genes annotated directly (7):
- TFB1M (transcription factor B1, mitochondrial): involved in, IBA; IEA
- FBLL1 (fibrillarin like rRNA 2'-O-methyltransferase 1): involved in, IBA
- MRM2 (mitochondrial rRNA methyltransferase 2): involved in, IBA
- FTSJ3 (FtsJ RNA 2'-O-methyltransferase 3): involved in, IEA; IBA
- FBL (fibrillarin): involved in, IBA; IEA
- TFB2M (transcription factor B2, mitochondrial): involved in, IBA; IEA
- ZCCHC4 (zinc finger CCHC-type containing 4): involved in, IEA; IBA

Genes annotated directly: involved in, IEA (4):
- DIMT1 (DIM1 rRNA methyltransferase and ribosome maturation factor)
- MRM1 (mitochondrial rRNA methyltransferase 1)
- NSUN4 (NOP2/Sun RNA methyltransferase 4)
- TRMT112 (tRNA methyltransferase activator subunit 11-2)

Further genes annotated to more specific terms (8):
METTL15 FDXACB1 BUD23 NSUN5 EMG1 NOP2 MRM3 NSUN6
